Organism: Homo sapiens
Source: DSigDB
Evidence: PubChem bioassay activity

Targets (5):
- AHR (aryl hydrocarbon receptor): Potency 4.8558 uM; AhR Potency (uM) 19.3312 uM
- ESR1 (estrogen receptor 1): Potency 24.3365 uM
- MCL1 (MCL1 apoptosis regulator, BCL2 family member)
- SLC5A7 (solute carrier family 5 member 7)
- TDP1 (tyrosyl-DNA phosphodiesterase 1): Potency 18.3564 uM

Compound: Tacrine hydrochloride
